CYP3A43
Homo sapiens, Harmonizome dataset Pathway Commons Protein-Protein Interactions

cytochrome P450, family 3, subfamily A, polypeptide 43. This gene encodes a member of the cytochrome P450 superfamily of enzymes. The cytochrome P450 proteins are monooxygenases which catalyze many reactions involved in drug metabolism and synthesis of cholesterol, steroids and other lipids. The encoded protein has a low level of testosterone hydroxylase activity, and may play a role in aging mechanisms and cancer progression. This gene is part of a cluster of cytochrome P450 genes on chromosome 7q21.1. Alternate splicing results in multiple transcript variants encoding different isoforms. [provided by RefSeq, Jul 2013] (NCBI Entrez Gene Database, 64816)

Link: http://www.ncbi.nlm.nih.gov/gene/64816
Set type: interacting protein
Association: protein-protein associations from low-throughput or high-throughput protein-protein interaction data
Measurement: association by data aggregation

Genes (3):
- HNF1A (HNF1 homeobox A)
- HNF4A (hepatocyte nuclear factor 4 alpha)
- ONECUT1 (one cut homeobox 1)
